# C-terminal protein lipidation

Organism: Mus musculus
Source: Gene Ontology annotations
Aspect: biological process
Evidence codes: ISO sequence orthology

The covalent attachment of a lipid group to the carboxy-terminus of a protein.

Genes annotated directly (1):
- Atg16l1 (autophagy related 16 like 1): involved in, ISO

Further genes annotated to more specific terms (6):
Atg5, Atg7, Igtp, Irgm1, Irgm2, Wipi2

Identifier: GO:0006501
Parent terms: is a protein lipidation; is a C-terminal protein amino acid modification
Child terms with annotated genes: protein lipidation involved in autophagosome assembly (7)
